Organism: Homo sapiens
Source: Harmonizome dataset SynGO Synaptic Gene Annotations
Set type: biological term
Association: gene-biological terms associations from curated gene annotations
Measurement: association by literature curation

Genes (11):
PIK3C3, EEA1, RAB7A, SNX4, SNX16, VAC14, AP3D1, RAB5A, RAB11A, CTSD, RABGEF1

Gene list: presynaptic endosome
